PANC0403
Homo sapiens, Harmonizome dataset CCLE Cell Line Gene CNV Profiles

Set type: cell line
Association: gene-cell line associations by copy number variation of gene across cell lines
Measurement: copy number variation by microarray

High copy number (292):
TRPC2 NEK7 TPTE2P6 FRMD3 MIR511 MRC1 NID2 RTRAF VWF CT45A6 CT45A5 SAGE1 WDR70 CCSER1 DPY19L2 FCGR3A CISD2 UBE2D3 FAM133A NAP1L3 DDIT4L SLC6A14 CT83 EMCN ZCCHC12
SLC9B1 SLC9B2 NFKB1 BDH2 PSMD10 LOC256880 H2AZ1 PLAC8 COPS4 AGTR2 DAPP1 LAMTOR3 DNAJB14 DOCK11 LONRF3 MTTP TRMT10A CENPE MID2 COL4A6 HPSE ATG4A COQ2 VSIG1 GPAT3
TACR3 TSC22D3 LINC01216 IL13RA1 MIR1277 WDR44 THAP9-AS1 PPP3CA-DT SEC31A MANBA TEX13A LIN54 ADH7 SCD5 MIR575 C4orf17 LINC00575 MRPS18C HELQ ABRAXAS1 THAP9 GIMD1 AIMP1 HNRNPDL ENOPH1
SLC39A8 HNRNPD TMEM150C ARHGEF38 FGG FGA FGB PPP3CA PGRMC1 CXXC4 GSTCD HSPA7 BMP3 PRKG2 IRS4 ADH1A ADH1B ADH1C PCNAP1 ADH6 TET2 ABCC6 ARHGEF38-IT1 TEX13B PPAT
PAICS NKX6-1 ARL9 SRP72 LINC01088 MIR1911 MIR1298 PPA2 SLC25A5 SLC25A5-AS1 DMP1 DSPP FGF5 TBCK LRAT RBM46 SEPTIN6 NKRF PLRG1 DCHS2 DKK2 LOC643486 INTS12 FCGR3B ADH4
KIAA1210 AASDH FCGR2C SFRP2 NPNT ADH5 KLHL13 SPMAP2L NEUROG2 MIR302C MIR367 MIR302D MIR302B MIR302A ZGRF1 LARP7 CDS1 MIR5705 MIR1912 MIR764 MIR1264 SNORA35 PRPS1 C4orf36 MIR1243
MIR4451 ARFIP1 IBSP MIR766 STEEP1 UBE2A TLR2 RNF175 EIF4E PAPSS1 LOC100507053 SMAD4 RPA4 TIFA AP1AR ALPK1 GK2 NAA11 PWWP3B MIR3684 SEC24B-AS1 METAP1 KRT16P2 SGMS2 LOC100506746
HSD17B13 MIR448 PRDM8 WDFY3-AS2 MIR3140 LINC00989 REST ANXA2P1 PITX2 FHDC1 PABPC5 TIGD4 TMEM154 MND1 TMEM131L UPF3B NDUFA1 RNF113A SOWAHD RPL39 SNORA69 ATP1B4 TAF7L CENPI DRP2
TIMM8A PCDH11X CUL4B PAQR3 SPARCL1 NXT2 NUDT9 HSD17B11 MIR3978 SNORD96B NXF4 TMSB15A GPRASP3 GPRASP2 ARMCX5 GPRASP1 ARMCX5-GPRASP2 GATB TRPC5 TRPC5OS RHOXF1 ZBTB33 TMEM255A NKAPP1 RIPPLY1
CLDN2 PCAT4 RADX TRIM2 ENPEP ARSJ SERPINA7 NRK KLHL8 WDFY3 LEF1-AS1 NOA1 SPINK2 CYP2U1 HADH HSP90AB3P SLC25A43 SMARCAD1 PTPN13 PRSS48 MIR4453HG MIR4453 IGFBP7 POLR2B BANK1
PDHA2 FAM241A GLA HNRNPH2 CT47A7 GLUD2 CT47A12 CT47A8 CT47A1 CT47A3 CT47A4 CT47A9 CT47A5 CT47B1 CT47A2 CT47A10 CT47A11 CT47A6 C1GALT1C1 MCTS1 GUCY2F ABCG2 KCNE5 RAB9B TMEM164
TCEAL6 RAB40AL LINC00630 BEX5 TCEAL2 NXF5 ZMAT1 BEX1 ARMCX6 ARMCX1 ELOVL6 ANXA3 ALG13 HPGDS CRACD DCX CAPN6

Low copy number (141):
CTPS2, CATSPER2, LOC642929, ZNF181, ZNF302, LOC400685, ZNF599, AQP7P3, ADAM19, CD101, HCN1, PIAS1, ZNF83, IGSF21, RLN1, TEC, PTGER4P2-CDK2AP2P2, PCDHA11, LOXHD1, FAM27C, FOXD4L5, MTHFD1L, TMEM200A, PCDHA10, WDR35,
SAMD5, PCDHA8, PCDHA9, PCDHA3, PCDHA7, PCDHA4, PCDHA2, PCDHA6, PCDHA1, PCDHA5, SEC14L1, FOXD4L3, ZNG1E, ANKRD20A4P, NAALADL2-AS3, MIR3976HG, THOC3, LOC440896, FGF7P6, PARP4, NBEAL1, FOXD4L6, ZNG1F, ATP9B, PGM5P2,
PABPC1L2B, PABPC1L2A, NAP1L2, NAP1L6P, FAM226A, FAM226B, XIST, TSIX, ODF4, CHIC1, MAP2K4P1, CDX4, MIR374C, MIR374B, MIR374A, MIR421, ZCCHC13, MIR545, RLIM, FTX, UPRT, STMND1, PHKA1, SLC16A2, JPX,
GLIDR, PPIP5K1, NEXMIF, LINC00891, LOC100132741, CKMT1B, KCNH5, OGT, INGX, TAF1, RPS4X, CITED1, PBDC1, ZNF132, TGIF2LX, MAGEE2, TTC3P1, ZDHHC15, ABCB7, MAGT1, PGK1, PGAM4, COX7B, TAF9B, CYSLTR1,
SATL1, UBE2DNL, CXCR3, GCNA, PIN4, ERCC6L, ARR3, KIF4A, GDPD2, PDZD11, RAB41, RPS26P11, MAGEE1, POF1B, ZNF711, ZMYM3, GJB1, NONO, ITGB1BP2, FLJ44635, DLG3, AWAT1, P2RY4, HDAC8, MIR384,
NNT, CPXCR1, FGF16, ATP7A, FOXO4, IL2RG, SNX12, CXorf65, SLC7A3, IGBP1, LINC01278, SPIN4, ZC4H2, FRMD8P1, LAS1L, RTL3
